Organism: Homo sapiens
Source: Harmonizome dataset GO Biological Process Annotations 2023
Set type: biological process
Association: gene-biological process associations from curated gene annotations
Measurement: association by literature curation

Genes (1):
- ZFPM1 (zinc finger protein, FOG family member 1)

Set: negative regulation of mast cell differentiation
Any process that decreases the rate, frequency or extent of mast cell differentiation, the process in which a relatively unspecialized myeloid precursor cell acquires the specialized features of a mast cell. A mast cell is a cell that is found in almost all tissues containing numerous basophilic granules and capable of releasing large amounts of histamine and heparin upon activation. (Gene Ontology, GO_0060377)
Link: http://amigo.geneontology.org/amigo/term/GO_0060377
